Organism: Mus musculus
Source: miEAA, GO Annotations indirect mature

microRNAs (8):
- mmu-miR-1894-5p
- mmu-miR-466q
- mmu-miR-466i-3p
- mmu-miR-466f-3p
- mmu-miR-329-3p
- mmu-miR-362-3p
- mmu-miR-467f
- mmu-miR-669f-3p

microRNA set: regulation of T-helper cell differentiation (GO:0045622)
